# oxidoreductase activity, acting on NAD(P)H as acceptor

Organism: Aspergillus nidulans FGSC A4
Source: Gene Ontology annotations
Aspect: molecular function
Evidence codes: IEA electronic annotation

Catalysis of an oxidation-reduction (redox) reaction in which NADH or NADPH acts as a hydrogen or electron donor and reduces NAD+ or NADP.

Genes annotated directly (1):
- ANIA_05109 (aldo/keto reductase): enables, IEA

Identifier: GO:0016652
Parent terms: is a oxidoreductase activity, acting on NAD(P)H
